Phenotype: decreased size of the lung primordium
Species: Xenopus laevis
Database: Xenbase phenotype annotations
Description: An abnormal reduction in the size of the lung primordium.
Identifier: XPO:0128149
Synonyms: abnormally small lung primordium

Genes whose perturbation gives this phenotype (1):
- fgfr1.L (fibroblast growth factor receptor 1 L homeolog): mRNA injection PMID:22988910
